Gene set: ddx23
Species: Homo sapiens
Database: Harmonizome dataset GeneRIF Biological Term Annotations
Description: DEAD (Asp-Glu-Ala-Asp) box polypeptide 23. This gene encodes a member of the DEAD box protein family. DEAD box proteins, characterized by the conserved motif Asp-Glu-Ala-Asp (DEAD), are putative RNA helicases. They are implicated in a number of cellular processes involving alteration of RNA secondary structure, such as translation initiation, nuclear and mitochondrial splicing, and ribosome and spliceosome assembly. Based on their distribution patterns, some members of this family are believed to be involved in embryogenesis, spermatogenesis, and cellular growth and division. The protein encoded by this gene is a component of the U5 snRNP complex; it may facilitate conformational changes in the spliceosome during nuclear pre-mRNA splicing. An alternatively spliced transcript variant has been found for this gene, but its biological validity has not been determined. [provided by RefSeq, Jul 2008] (NCBI Entrez Gene Database, 9416)
Set type: biological term
Association: gene-biological term associations from literature-supported statements describing functions of genes
Measurement: association by literature curation

Genes (2):
DDX23, SRPK2
